Organism: Mus musculus
Source: Alliance of Genome Resources disease annotations
Evidence codes: IEA electronic annotation

Associated genes (1):
- Cftr (CF transmembrane conductance regulator): implicated via orthology, IEA based on CFTR (Hsa), Cftr (Rno)

Further genes annotated to more specific terms (1):
- Adgrg2 (adhesion G protein-coupled receptor G2)

Disease: congenital bilateral absence of vas deferens
A male infertility that is characterized by bilateral absence of the vas deferens resulting in obstroctive azoospermia and male infertility.
Identifier: DOID:0111862
Synonyms: absence of vas deferens; absent vasa; CAVD; CBAVD; congenital absence of vas deferens; congenital aplasia of vas deferens
Parent terms: is a X-linked monogenic disease; is a physical disorder; is a azoospermia
Child terms with annotated genes: X-linked congenital bilateral absence of vas deferens (1); autosomal recessive congenital bilateral absence of vas deferens (1)
